Set: One carbon pool by folate
Species: Drosophila melanogaster
Database: FlyEnrichr library KEGG 2019
Set type: genes taking part in a curated pathway

Genes (12):
CG8665, Shmt, CG7560, pug, Dhfr, Gart, CG6415, Nmdmc, CG1750, Ts, Mthfs, CG11089
